IGF1R (insulin like growth factor 1 receptor)
Homo sapiens, KEA3, HIPPIE library

Content: binding partners from HIPPIE

Interacting proteins (198):
ADAM15 AGAP4 AKT1 AMY2A APBB1 APP APPL1 ARHGEF12 ARRB1 ARRB2 ATP5F1A BAP1 BCAR1 BRAF CAD CAMP CBL CBLB CCDC57 CCN5 CDC37 CDH3 CDK3 CDK4 CDKN2B
CLU CRK CRKL CSK CTNNB1 CYP17A1 DDX5 DOK4 DOK5 DUSP10 DUSP15 DUSP18 DUSP19 DUSP21 DUSP26 DUSP29 EBI3 EEA1 EEF1A1 EEF2 EGF EGFR EHD1 EIF4A3 EPN2
ERBB2 ESR1 FBXO6 FDPS FFAR2 FGFR4 GHR GIGYF1 GIPC1 GNA12 GNA13 GNAI1 GNAI2 GNAO1 GNAZ GRB10 GRB14 GRM1 HDAC3 HIPK1 HNRNPA2B1 HNRNPL HOXC6 HSP90AA1 HSP90AB1
HSP90B1 HSPA5 HSPA8 HSPG2 IGF1 IGF1R IGF2 IGF2R IGFBP3 IL13RA2 ILKAP INS INSR IRS1 IRS2 IRS4 ITCH ITGB1 JAK1 JAK2 JUP KCNIP3 KDELR2 KL KLK5
KRAS KRT27 LEF1 LYPD3 LYZL2 MAP2K1 MAP3K5 MAPK3 MDM2 MEGF8 MPZL2 MTA3 NAT2 NEDD4 NEDD4L NF2 NTRK1 PCNA PDGFA PDGFB PDGFC PDGFD PHB2 PIK3CA PIK3CB
PIK3CD PIK3CG PIK3R1 PIK3R2 PIK3R3 PLCG1 PLCG2 PPM1A PPM1F PPP6C PRKACA PRKACB PRKACG PRKCD PRKD1 PRKX PSMC5 PTK2 PTPN1 PTPN11 PTPN12 PTPN6 PTPN7 PTPRR PXN
RAD23B RASA1 RELA RNF4 RPL11 RPS16 RPS27 RPS3 RPS4X RPS6KB1 SH2B1 SH3GL3 SH3GLB1 SH3GLB2 SHC1 SLAMF1 SLC23A3 SLC25A5 SMURF2 SNAP29 SOCS1 SOCS2 SOCS3 SRC SSH1
STAT3 STYX SUMO1 SYVN1 TAGLN THRSP TP53 TRIM25 TTYH2 TUBA4A UBB UBQLN1 UNC5CL VAV3 VEGFA VEGFC VEGFD VPS45 YAP1 YWHAB YWHAG YWHAQ YWHAZ
